Organism: Candida tropicalis MYA-3404
Source: Gene Ontology annotations
Aspect: biological process
Evidence codes: IEA electronic annotation

Genes annotated directly (2):
- TPS2 (trehalose-phosphatase): acts upstream of or within, IEA
- NTH1 (alpha,alpha-trehalase NTH1): acts upstream of or within, IEA

Further genes annotated to more specific terms (5):
ATC1 SNF1 TPS1 TPS3 UGP1

GO term: trehalose metabolic process
The chemical reactions and pathways involving trehalose, a disaccharide that consists of two molecules of glucose and is isomeric with sucrose.
Identifier: GO:0005991
Synonyms: mycose metabolic process; mycose metabolism; mykose metabolic process; mykose metabolism; trehalose metabolism
Parent terms: is a disaccharide metabolic process
Child terms with annotated genes: trehalose biosynthetic process (4); trehalose catabolic process (3)
